# paramesonephric duct development

Organism: Canis lupus familiaris
Source: Gene Ontology annotations
Aspect: biological process
Evidence codes: IEA electronic annotation

The process whose specific outcome is the progression of the paramesonephric duct over time, from its formation to the mature structure. Mullerian ducts (or paramesonephric ducts) are paired ducts of the embryo that run down the lateral sides of the urogenital ridge and terminate at the mullerian eminence in the primitive urogenital sinus. In the female, they will develop to form the fallopian tubes, uterus, cervix, and the upper portion of the vagina; in the male, they are lost. These ducts are made of tissue of mesodermal origin.

Genes annotated directly (2):
- LHX1 (LIM homeobox 1): involved in, IEA
- STRA6 (signaling receptor and transporter of retinol STRA6): involved in, IEA

Identifier: GO:0061205
Synonyms: Mullerian duct development
Parent terms: is a developmental process involved in reproduction; is a tube development; is a animal gross anatomical part developmental process
